FOXA3 (forkhead box A3) (part 1 of 3)
Homo sapiens, GTRD 20.06

Method: at least one ChIP-seq meta-cluster of the factor in the promoter, -1000 to +100 bp from the transcription start site

Bound genes (8757):
EDC4, SHLD2, UNC50, HES1, AL358115.1, FKBP7, CDH15, MKKS, ENSG00000163602, MRM1, HDAC2, CDK2AP1, AC012506.2, AC026401.2, ORMDL3, AC023906.3, APOA2, TTPAL, ENSG00000263293, ADGRG6, NECAB3, PIGF, ZNF205, ENSG00000259205, WDR45B,
TSC22D4, NRF1, VILL, ENSG00000257303, PPP2CB, LARGE1, MCAT, LINC02168, ENSG00000259228, HAAO, SWT1, OAZ1, INTS14, MUS81, AC008572.1, AGBL5-AS1, SPESP1, ZFHX3, CCDC190, NLGN2, SLC25A18, RNU5E-4P, AP3B1, LTBR, ENSG00000250299,
C1QTNF6, F11, CDC50A, SART3, ITPR1, AURKA, GBA3, COL7A1, RPL34P18, AL360012.1, TAF8, U2SURP, KLB, MAP3K4-AS1, MIR4453HG, AL356652.1, FOSB, TES, AC004817.3, FAM187A, PTPN6, NADK2, ENSG00000279063, C5orf24, PRKRIP1,
AP1M2, GSN, FOXA3, AC004241.4, MUC12-AS1, WDR54, CCNL1, ST20, KARS1, UBAC2-AS1, ACSM1, TCOF1, SCAT1, P3H2-AS1, UBQLN4, WDR59, ENSG00000237980, FRMD6, PCDHB13, FNIP2, ANKRD20A5P, NDUFB9, AL844908.1, ACBD4, H3-3B,
ENSG00000259774, PRKCZ-DT, EOGT, LOC388282, INTS9, BBOX1, MAL2, CPSF4, CROCCP2, RNU7-27P, AP005137.2, BBS1, NUP62, GPR158, AL157400.3, HK2-DT, AC019197.1, SLC35A5, RNU6-599P, SAV1, MSR1, STON2, ENSG00000231711, BBX, ENSG00000276089,
WEE1, SLC38A4, CAPS2, ARRDC3, ZNRF1, RNU6-287P, LDHA, ENSG00000228144, VPS37D, TBC1D8-AS1, NBPF9, POLR3C, PYCR3, GPD1, ENSG00000116957, NDST2, CBX2, AC005154.4, TUBB, ENSG00000276141, MATR3, BAIAP2-DT, CHMP2A, RNU6-1025P, CAPN13,
FDXR, MIR924HG, ZNF543, LOC101927588, CPLX2, RRP1B, KAT2B, ADISSP, RTCA, AL355472.3, ENSG00000272081, API5, DNAH11, PLA2G6, TASOR2, BRK1, LINC00862, ENSG00000227589, CHP1, VWA5B2, HMG20B, ENSG00000236008, LNC-LBCS, MIR6500, FBXW9,
ALKBH3-AS1, PIK3R3, GDF15, EIF2AK4, YPEL3, ENSG00000243225, FIGN, TMEM106B, CHD2, CYB5D2, CMTM3, EFR3A, ENSG00000126861, BICRAL, C9orf57, ALCAM, ZNF790, RRAGC-DT, ENSG00000271849, PLOD1, ENSG00000280426, RPS26, ICE2, SLC37A3, TATDN3,
UBXN10, RNF141, AARS2, CBX8, TESK2, SLC17A2, SNX10, ENSG00000280277, HSF2BP, LOC284788, SACK1H, DDX10, AFG2A, ENSG00000214559, TMTC2, ENSG00000253549, ENSG00000228327, LNPEP, PACRGL, POLR3B, UGT2B4, FAM86B1, BAALC, SLC45A3, SETD6,
TMEM255A, PPT2, AL160291.1, RRS1, RNU4-1, SF3B2, SLC67A2, TPP2, ZNF821, ENSG00000245904, ENSG00000281938, PNRC1-DT, ENSG00000231703, LGR4, MDC1, SEZ6, RCL1, KDSR, ZMYND10, NHERF1, DHX8, NUDT7, ZNF271P, ARHGAP17, USP30,
ADH6, MPZL2, AL137060.3, PIERCE1, AC104316.2, UGT2B10, FAM157A, AL359878.1, PITRM1, LUCAT1, AP4B1, MRPL4, LEF1-AS1, ANKRD54, WDR31, ALKBH3, ALS2, TFR2, ENSG00000249740, PALM, ENSG00000246889, PSMA2P3, SYNE1, CAPZA2, LOC729732,
PFN2, MAK, BLOC1S1, ENSG00000231304, EDDM13, PCLAF, RPL7P44, ENSG00000253330, ENSG00000223725, AC090229.1, NBR1, SNTB1-AS2, MIR548AQ, VEGFA, AC103740.2, FAM86HP, SELENOM, CWF19L1, RORA-AS1, GPR39, EHF, SNURF, IAH1, C2orf76, ZBTB20-AS4,
PRLHR, PTPA, ASGR1, KPNA5, NUCB2, FLOT1, ENSG00000278144, LRRC3-DT, VPS37B, UMPS, ENSG00000235214, USP18, ENSG00000225511, B3GNT8, CASC3, RASGRP3, PFKFB3-AS1, ZFAND2A, FHL1P1, CES5A, UBE3D, HAUS2, ENSG00000223508, KCTD16, N4BP2L1,
TAF11, AC005920.1, AC009269.5, FBXO4, ARHGDIA, FTL, GNAI3, BRME1, MIDN, SNAPC4, GUF1, DENND5B, WNT9B, LOC124903629, EXOSC2, RPS19BP1, RPS6KB2, MED1, FN3KRP, KMT2C, CEMP1, SLC25A42, SLC47A1, DCAF13, PMS1,
HK2, SPTBN4, BCRP8, COX7A2, UPP2-IT1, AL499627.1, Z97192.1, CYB5R4, TSPYL2, DCXR, MED14, FRAT1, DLX4, RNU6-506P, COPS2, MRPL39, PDK3, PLCXD2, YPEL3-DT, SNRPB, CARD19, PHF10, ACSL3, ENSG00000255254, FAM133B,
ENSG00000248585, ENSG00000279852, KIAA1958, MARCHF9, ZNF892, SRRM1, CPN1, TLE1-DT, MIR4525, MAZ, ZBTB41, WDR11, RPL37A, TLNRD1, ADAMTS9, PXMP2, ACE2, SDE2, ASB15-AS1, NUMA1, AC211476.2, CD8A, ANKRD13C, ENSG00000275294, CDRT15P3,
LINC00870, HNF1A, AC006076.1, CENPQ, ENSG00000237831, SLC44A4, SLFN12, RASSF5, WDR3, RNU7-194P, ENSG00000244213, FASTKD4, EPRS1, AC010205.1, NHSL1, MED23, ENSG00000279567, MAPK14, ENPP3, EVI5, LINC01970, FBXO28, ENSG00000272916, TBC1D2B, SFXN3,
LOC124900275, CASP8, SERPINC1, C8orf82, RPS17, PRRC2B, RAB3C, SEC23IP, CDAN1, CRYGC, RNU6-714P, LLGL2, RN7SKP92, ENSG00000271888, CFD, SLC15A2, TSC22D2, EAF1, TRDMT1, UBA6, AKT2, EI24, TUBGCP5, TNS1, PLEKHF2,
PPP2R5B, FUZ, Z93930.2, GET1, SMOX, MYSM1, MFF, TXNDC5, DNAJB2, SNAPC3, ENSG00000232208, EIF5A2, MIR300, TTLL1, PAN3, MRPS28, NCAPG, SLC60A2, ENSG00000205534, CDKL1, TRAIP, ALG11, DISC1, EPB41L4B, TSC1,
ZNRF3, FOXRED2, AC100791.1, HASPIN, AP001496.2, HERPUD2-AS1, METTL5, TBCEL, ACSL1, SUPT4H1, FRS3, ENTR1, COMMD6, AGPS, PIK3R4, AC092117.1, SPRING1, HSD17B11, UBALD2, ANGPTL8, TENM3, FNBP1, RNU7-1, LYNX1, TRAPPC11,
GNL3, ARHGEF7, ENSG00000232412, AC025287.2, ENSG00000261235, TTYH1, SRD5A3-AS1, TOR4A, FAM114A2, CIMIP2B, DLGAP4-AS1, ERCC2, EIF4A2, H3P41, PSMA3-AS1, ENSG00000225880, ENSG00000215440, MISFA, DPYSL2, PSMA3, SEPTIN7P2, CRAT, AL590787.1, RPS10-NUDT3, AC137579.1,
GLTP, AL139412.1, DHX16, WASHC2C, MIR933, CCDC71, AP003068.1, MAN2A1, DR1, AC004597.1, PCOLCE, FYN, ENSG00000236053, CETN2, LOC124900476, ZNF79, ENSG00000237166, LINC02029, NLRP12, SLF1, CEACAM16-AS1, HPX, PRPF38A, TNRC6A, AL627171.1,
NOL6, ANXA2, ACTB, MIX23, GAS2L3, AC126763.1, CALCOCO1, CPE, CBLB, DHX32, HRG, ITGB5, ZNF280D, SNAI3-AS1, AATF, KLF2, CWC15, SLC24A1, CDH24, ENTPD6, ENSG00000251151, FUT1, PDE6B, MYO18B, ENSG00000259498,
DOP1B, CKLF-CMTM1, RNF44, SYAP1, MET, AL121970.1, MTM1, CCDC88C-DT, KBTBD6-DT, TEX26-AS2, AUP1, XTBD1, NDUFA7, MRPL57, TBC1D9, HBP1, ENSG00000227946, CGNL1, PRAME, RPL9P32, CCDC192, CYP4F12, ENSG00000279744, GUSBP2, U91324.1,
IL17RC, ENSG00000253852, DET1, ZNF550, HADHB, TMEM86A, UNC119, OGFR-AS1, FOXO1, SNORC, FARSA, WDR81, KRI1, LRTM1, AP003119.1, ZNF394, P2RX4, LINC00933, NXN, DBP, PSMA1, MOV10, MRPS2, AP003306.1, PTPRK,
AP001178.3, FLT3LG, DPEP2, TPRN, LAMTOR3, MNT, ENSG00000255448, MRPL40, ILF3-DT, SLC35E3, SEPTIN9, MAP4K3, EXD1, TRMT5, LSM14A, HTT, ENSG00000260430, STX8, AC137630.3, AL136361.1, WDR37, SLC22A16, UBN2, CENPU, ZNF345,
ZEB1-AS1, Y_RNA, GPR108, ENSG00000215110, SLC16A5, KLF13, ENSG00000283299, TMEM165, ENSG00000267395, ENSG00000264575, PSMC2, ENSG00000256950, SNORA13, TOGARAM1, KNL1, NOXO1, SYT4, THAP11, SPDEF, MND1, ENSG00000237361, SMARCAL1, PDCD2L, KLF5, NOMO3,
EXOSC9, GUCY1A2, GDI2, NFS1, SRXN1, ERRFI1, GADD45B, ENSG00000259121, DIO1, SEC31A, CCND1, NSRP1, CCT4, DNAJB13, MELTF, GCKR, MIR4521, ENSG00000228572, AL583722.2, SAP30L-AS1, RN7SL736P, GUSB, MIR4421, CNKSR3, PPRC1,
MRPS23, MRPS25, COX17, RAB4A, ELOVL1, TRIM17, ENSG00000263219, ZNF426-DT, ENSG00000260285, VPS26C, CORO1B, ELL2, NUP153, FOSL2, UBR5, RNA5SP250, ENSG00000257287, ACAD9, ENSG00000258999, ENSG00000272645, MIR3928, DEPDC7, ACAD8, LOC101927993, OR4K2,
RNY3P16, ZC3H7A, DST, ABRAXAS2, ENSG00000242198, COL6A4P1, MLLT6, SNRPN, ENSG00000227370, SEMA3B, MGAT4A, PACSIN3, RASSF4, SRP19, ACOX3, SPECC1, COPS6, MRPS34, VN1R13P, HDAC4, SMIM7, AC015468.3, PCBP1, PIGP, RHOBTB2,
RB1, MEIS1, TRPM7, MYO9B, DUSP6, PRPF3, FZD5, PEX3, ENSG00000226853, OS9, EXOSC1, AC051619.8, TPK1, OXLD1, ENSG00000244619, RNU1-38P, RAP2A, ENO1, ANKRD36, G2E3, NOC3L, PKM, NEMP1, QDPR, RPL17,
ENSG00000268186, TCF12, BPTF, ZNF787, ATF3, BDP1, LEPROT, RHEB, RNF103, COX5B, MBP, ENSG00000234928, M6PR, MROH3P, TOR1AIP2, GGACT, LOC102724023, ENSG00000262099, TLK2, NBEAL1, GALK2, PSMD8, TPRG1L, AC079305.3, ZNF337-AS1,
LANCL1, SPEG, LINC02900, ENSG00000234571, ENSG00000228288, CES3, CSTF3-DT, MIS18BP1, THAP12, ZNF232, SLC26A1, FAM27C, OSGIN1, CAGE1, UGT2B7, POLA1, MARCHF8, VPS28, MPG, CALM2, RPGRIP1, TLE6, PSMG4, AC243547.2, UXT,
INHBE, AL139124.1, EXOSC3, MAMDC2, ZBTB20, PKD1, AKAIN1, POLD4, MIR4519, ENSG00000271049, RPS3A, FOCAD, HIBADH, COX10, BAZ2A, RALGDS, MPLKIP, ISCA2, ENSG00000124593, HEATR1, XPOT, DEK, ENSG00000267036, POC1B-GALNT4, EMC1,
MON1A, ENSG00000235020, ANKRD28, MALAT1, TMTC4, RPL18P11, RCAN3, SLU7, SDAD1, LOC102723834, SNAP29, VPS52, CEP250, BX284668.6, CYLD, LOC100130612, ITPR1-DT, RRBP1, LINC02288, RPS20, ATP13A4, GNPTG, ENSG00000253666, TBC1D1, HDAC11,
ENSG00000224916, ENSG00000279879, RRAS, GFI1, SERPINE2, DYNC1H1, PDLIM2, NPM3, NDUFB6, MARCHF5, ADAT3, HSD17B4, ENSG00000223503, NAPB, DDX11L10, SIAH2, TESC, DHRS4L2, CENPW, CSNK2A2, AC025259.1, PRXL2A, RAB5IF, SLC7A2, ENSG00000227634,
ZNF585B, PUS10, LRRC47, BRD3OS, ENSG00000167807, ZNF350, PLD3, BNIP3L, AP001972.4, ENSG00000258285, CD300LG, IFT74-AS1, SFXN1, FCF1P4, APOLD1, LOC124907890, PAM16, GPI, RPS2P32, MEF2A, ENSG00000259363, AC083843.2, NUDC, PARP14, AC004069.1,
CMTR1, AC022509.4, PLOD2, TSFM, SOWAHC, ENSG00000260498, AC118553.1, AL645608.8, FBXW8, NFE2L1, ENSG00000264630, LINC02772, TCP1, ATP6AP1-DT, ENSG00000259522, TRAPPC3, MCRIP2, ZNF18, PRPSAP1, MYRFL, BNIP1, GTF2H3, ENSG00000213087, LINC02068, FNDC3B,
TEX12, AC009093.4, MIR6070, AC007383.3, BATF2, ENSG00000227540, LINC01607, CASKIN1, ENO2, ENSG00000268643, ZNF256, ENSG00000229609, CYP4X1, ABCA5, PRNT, CSGALNACT2-DT, COMMD3-BMI1, PPIP5K2, DYM, MEIS2, ITIH1, CFAP54, EPHX1, AGAP3, RNF122,
RBM12B-DT, ENSG00000253213, EXD3, COMTD1, RP2, UBALD1, TRMT6, STK11, MIR5707, RAB3GAP2, TMA7, INAVA, ENSG00000243583, PKP4, NSA2, CLTB, ENSG00000279268, TEX2, PEMT, UBE2E1, ENSG00000261514, ROCK1P1, UBA6-DT, ARX, TXNL4A,
ENSG00000204183, UBE2D2, TF, TNFRSF21, KLF15, TSEN34, MUL1, SGK3, C3orf38, TMCC2, ENSG00000229931, RNF13, ENSG00000237027, EEF1A1, ENSG00000184220, FAM219A, TEDC1, DOK7, KLHDC2, RORA, AL137856.1, LSS, ENSG00000274322, APC2, EFHB,
AC005486.1, AC098934.4, MIR153-1, ZNG1C, ESYT3, RAPGEF5, NUTM2A-AS1, CNOT11, NISCH, FHIT, PABIR2, LRIG3, MIS12, TEKT1, KRT23, ENSG00000225292, DSP, MED7, PRRT3-AS1, LOC124902108, ZBTB2, GNB1L, AC106874.1, TBX15, GLTPD2,
CISD1, MIR6781, ENSG00000242797, LDLRAD4, ZNF142, LAMP2, RBBP6, ENSG00000259943, MIR4530, GNE, TCHP, RNF168, RAPGEF1, SLC2A2, POM121, EXTL1, GIPR, TAS2R2, C1RL, MARCKS, FAM185A, ZNF182, ZNF627, FBXO31, AC005342.1,
PURG, PTGER3, LINC02458, SNF8, TSLIG3B, ENSG00000259347, NDUFC2, AC091979.2, IFT80, SNX12, PKP4-AS1, CREBL2, SMG6, SNORD33, ENSG00000182621, DYRK2, AKAP2, RNF186, MIRLET7IHG, DDIT4-AS1, SHANK2, AC104534.1, CRIPTO, ZNF501, TMEM230,
SYS1, PDE6D, ENSG00000224897, PALM3, RBM39, LINC02733, INTS10, TM7SF2, ZNF780A, IPO13, ENKD1, LHFPL4, AL357033.3, ENSG00000272502, RAD23A, BANP, MAD2L2, LASP1, LINC02387, SCARNA2, AIF1, TMED7, FOXO4, ADSS1, ENSG00000152926,
NBPF19, DTYMK, PRMT6, ENSG00000273154, ITGB1BP2, CYREN, ZNF212, KDM3A, STAT3, GARS1, FGFR4, SLC7A5, PLG, PPP1R35, HLA-F, SMLR1, FOCAD-AS1, NTAN1, CREB1, COL16A1, RHOJ, FOXN3, NLE1, GNB5, LCN15,
HDAC4-AS1, POLR2K, GNAQ, ATP6V1B2, TPM3P9, SEPTIN1, H2AC17, IRF2-DT, CCT5, PWWP2B, TAF4, TCFL5, TMEM192, KMT2A, ENSG00000253603, BEND3, TYMS, PSMB8, SEMA4B, ENSG00000267986, DYRK4, RABL2B, ZNF564, HMGB1, WASL,
SLC35C1, LINC02454, RWDD1, ENSG00000226864, AKR1A1, KDSR-DT, ENSG00000166848, AC018926.2, SLC17A1, LOC105372990, MOGAT3, LINC00216, ELAPOR1, ADH4, TMEM45B, ACSL6, UGT2A3, FOXJ1, G6PC3, MCFD2, SLC1A4, PIGV, CCDC107, SLC26A2, RAD52,
MAGT1, SMC1B, AC073046.1, ITIH2, HMMR, IPO4, SMAGP, CES1, ENSG00000239899, RCC1, GABPA, PTP4A1, RPL9P12, EIF3H, PRRG2, CXXC5, TMEM170B, IL17RB, MTBP, FBXL14, DMD, LRRC9, LINC01600, MFN2, YPEL1,
JSRP1, ZNF446, LINC02980, SPRY1, IDH3G, SYTL2, SUB1, HSD17B1-AS1, DYNLT4, MRPS31, ZBTB37, SCRN3, MIR7973-1, C6orf89, ENSG00000250622, ENSG00000283549, EIF2B3, NR1I3, ENSG00000232546, NAP1L4, LOC105372165, N4BP2L2, CTTN, ENSG00000238221, NSUN2,
ERBB3, ATF5, NRSN2-AS1, FAM220A, GLRX2, NAA38, BICDL2, ENSG00000238290, MB21D2, C2CD3, ESRP2, ZSWIM4, PSD3, ST6GALNAC6, BUD23, FAM111B, NOL4L, UGT2B11, RPN2, LINC00937, OR7E14P, RMDN3, C1orf210, ENSG00000255966, SOCS6,
RNF7, NOL11, CLIC4, PANK3, PRKN, TLN2, ZNF200, FALEC, AL138762.1, ENSG00000261459, AC025271.3, PNPLA8, PRDM11, ZNF878, RNU6-215P, CHLSN, SORBS2, MBD5, MAN2B2, MIR618, AC009560.1, HLA-DMA, PPP1CC, MIR7-3HG, AP001432.1,
Metazoa_SRP, AP4E1, PURA, ATL1, AC010654.1, RPL9P14, ELK3, SH2D4A, HHATL, TFF3, BTK, AC121761.2, LRMDA, ORM1, TYMP, ENSG00000280050, ASAP2, STX3, WASL-DT, CCDC78, TMEM129, AC073957.1, ENSG00000244167, TMEM123, CEBPG,
PMEL, RPSAP31, ENSG00000226386, OBSCN-AS1, TCAIM, PCED1A, AC005696.1, HSF4, ZFHX2, METTL22, SCNN1A, ZNF547, AC084871.1, TUT4, NEK11, CUL1, ARNT, ABALON, DLGAP5, SEL1L, GPSM2, ENSG00000179362, NOP2, RAB8A, LRP3,
RRS1-DT, TWF1, ZNF425, FUT5, NR0B2, AC027031.2, GRAMD4, FAM234A, ZFYVE27, SLC22A23, GPRC5D-AS1, LGALS8, CAMK2B, HEMK1, SEC24B, SLC13A3, ABCC2, RINT1, DNALI1, ACSM2B, HTRA2, DRAM1, XRCC5, IFT56, TSEN15,
NDUFAF1, ST3GAL1, EIF3E, ARID5B, CKLF, ENSG00000279253, TNIP1, RCOR3, APOF, GPNMB, GOLGA5, ENSG00000272162, TBX3, TBCD, GTF3A, EXOC3L4, SPACA6, HIPK2, ADGRL1, PSMD7-DT, ADPRM, TRA2A, IQCH-AS1, PTK7, MLLT3,
DSC2, CCDC112, EXOC3L1, INTS4, SCAT8, FBLN1, TRNP1, INTS12, NFX1, TIGD2, AC091053.2, REV3L, AC005920.4, WDPCP, EPO, RN7SKP202, KPNA7, PER1, Z82244.2, RNF40, SNRPD2, ENSG00000249661, KIF4A, BSDC1, ENSG00000259641,
GSTA4, ENSG00000234997, UBE4A, ENSG00000261242, KRR1, THAP6, AGBL4-AS1, JUNB, CCER1, RHOF, AC008686.1, ZNF775-AS1, ARIH1, SLC22A11, POLR2B, IL12A-AS1, AOPEP, ABHD8, LOC124900291, AC064807.3, COA8, RNF26, NBPF15, POLR3K, NEDD4L,
AMDHD2, ARFGEF2, GPKOW, CYP2W1, COMT, SCIRT, FCGR2A, NAT8, SPNS1, BEST1, RNF220, AP5M1, AL138995.1, AC073389.1, UBP1, TMEM179B, PPP4R3B-DT, ZNF767P, CLDN16, WASHC5, ZEB1, CASC11, SURF6, COASY, REXO4,
TRAV2, STKLD1, VTRNA1-2, CRACD, SOX9-AS1, CDYL-AS1, MYO1B, SERPIND1, EEPD1, R3HCC1, PDS5B, ZSWIM7, MIR4317, YTHDF1, RNASEH1-DT, FBXO6, PRCP, GFM1, HRH3, CDON, GOLGA1, ENSG00000100101, CRYBG1, TST, TAPBPL,
ENSG00000197099, ENSG00000249773, HOXC6, ENSG00000225173, ARHGEF39, RN7SL684P, ERGIC2, GGA2, MTF2, CDC14A, OTOR, C2orf42, PCGF2, HSDL1, EFNB2, GTF3C5, GMFB, ENSG00000230300, PUM2, TRNAU1AP, GOLGA8A, SFN, CHD4, APOA4, BTBD16,
ELOVL3, CHST13, STAG1-DT, HSPA9, BICDL1, TMEM38A, PINK1, APOL1, ENSG00000276386, ZNF891, OAS1, NRIP1, ST3GAL6, H2AZ2, GPR19, PPIAP68, TGIF1, AC145207.7, CHD9NB, AC009133.4, NAXD, SLC22A10, BTG3, PARGP1, ENSG00000159239,
ITGA7, MTCH2, AAAS, ZNF10, TUBA4A, ZNF540, LINC01506, RBM45, EXOSC8P1, VPS72, IKBKG, TMEM70, ENSG00000258704, WDR72, IFI35, CABP1, DHTKD1, SNORD3J, AC010198.1, GTF2IP4, PROSER3, SNORA48, GRM1, MIR3613, ALAS1,
PARP12, ENSG00000264772, APMAP, KCNB1, ENSG00000259059, ENSG00000227036, CLEC16A, GADD45GIP1, ATP8B1-AS1, SDC1, ZFTRAF1, MAFA, FAAP100, VKORC1, ALAD, ENSG00000272894, SEC62, TCF7L2, GCNT3, SRF, POLR1H, IDH1, ZNF747, DHRS9, AC078962.3,
LINC00479, COL18A1-AS2, AC133550.3, TMED10, AC073655.1, SLC25A23, NIT2, SERPINF1, RAD54L, ENSG00000244668, SSPN-AS1, CENPB, RNU6-927P, TPI1, ZBTB4, ECT2, LSAMP, LARP4, EXOC6B, ENSG00000261553, EPS8L3, ENSG00000064489, SLC38A9, OSMR, HLTF,
C9orf72, G3BP1P1, SUOX, KIAA1217, H2BC12, IFRD2, ENSG00000272869, DLX2, ENSG00000269476, MED15, KLHL38, NSMCE2, DUSP16, GSAP, S100PBP, RNA5SP158, GSK3A, N4BP1, AL110115.2, ITFG2-AS1, ETNK2, CXADR, SORL1, ANO3, SLC38A12,
ENSG00000227959, MIR3188, ENSG00000214999, CMIP, MRPL3, TFRC, COMMD7, ENSG00000259060, ENSG00000280326, CCDC92, TOM1L2, RLIG1, UICLM, CACNB3, PGAM5, MAGIX, PLEKHG5, NDUFB10, SCUBE1, RAB27A, ZNF263, LOXL4, CDC26, EBAG9, MDN1,
SNX5, FAM76A, DSTYK, CBS, SNX24, HNRNPH1, ZBED11, AC022400.4, TPPP2, HEBP2, DHODH, SMCO4, LINC02569, SLC60A2-DT, ZNF721, PGD, PUM1, PTPN23-DT, ILF3, LMAN2L, EVPL, CCNE2, TMEM161B, PDZK1, PRDX1,
CDK6, FBXO38, SYF2, CCDC146, SH2D7, MSH5, DNER, LMAN2, MAK16, ENSG00000228782, AC087854.1, PABPN1, ENSG00000256159, TXNL4B, RPS19, PCBD2, TAS1R1, PITPNC1, OXTR, ENSG00000254099, PFDN1, SLC39A3, LOC124902815, ACO2, ABCF2,
PPP2R3B, STN1, NOM1, SCAMP1-AS1, FBXO34-AS1, ISG15, CCDC83, AC009087.1, ENSG00000273654, TAF5L, DCDC1, LARP1B, SLCO4C1, LOC100128770, SCAP, PABPC4, ZNF268, RN7SL3, PREPL, AATBC, GARNL3, SYNJ1, PCK1, PXN, FAM186A,
CCN2, BPNT1, ENSG00000241146, ENSG00000249085, KDM5A, GS1-204I12.4, CBFA2T2, ANKRD13A, AL355834.1, SCRN2, MYO10, GNPTAB, ZNF844, ENSG00000223745, RPL21P92, ZNF551, ATP6V1H, TRIR, GCLM, LINC03011, ENSG00000197912, EGOT, UBAC1, KLHL18, KRTCAP2,
WSB2, AC012409.1, USP8, CEP43, IREB2, PSTPIP1, CD68, ENSG00000229999, ENSG00000228175, OSBPL10, DENND5A, FBXO17, UBE2E3, GRIN3B, ENSG00000257135, FAH, PGK1, ZNF408, TRMT44, SH3RF2, BCORL1, DAPK2, MRPL44, SAT1, CAND1,
RNASEH2B, DGAT1, GALNT2, LINC01091, ENSG00000250362, MIOS, PYURF, ENSG00000237107, C11orf68, ENSG00000251682, LOC124900380, KLKB1, AIRIM, FABP5P3, CCDC144A, ZNF596, KIAA1586, ARHGAP40, AMBRA1, USO1, ENSG00000274934, AL513314.1, RSF1, ZC3H10, MBTPS2,
TMEM106C, AKAP3, SGPL1, CLP1, TRMT2A, USP14, PHF8, TBK1, CTDSP2, SNX30, STXBP4, H2AX, ENSG00000275944, DIP2C-AS1, TSHZ2, AC008264.2, SIGIRR, PPAN, COX20, MRPL24, HCG27, ZNF585A, ZSCAN16-AS1, CLINT1, MPP1,
SDHD, MYO7A, BORCS8, ALDOC, OSR2, DNAJC30, CFAP65, LAMP1, ANKRD40, ENSG00000227722, AC091062.1, SLC16A3, ZYG11B, DHX40, AP003031.1, SACK1E, HEG1, GUCD1, NDUFS6, MCM3AP, DCUN1D2, ZFTA, EXT1, SLC25A26, RFC1,
LINC01831, RANBP6, AC087521.3, N4BP2, SNHG19, TMEM30A-DT, RABGGTA, ENSG00000280379, TACC3, ENSG00000248275, NME1, GATA6-AS1, SFPQ, SNHG17, ARHGEF17-AS1, HSD52, TTC1, ENSG00000224032, FGFR1, OCIAD1, CNPY2, SLC4A7, HR, CFAP43, LATS2,
AC020656.1, LINC03143, CRKL, PRKCSH, RPL5, MED6, TET2, PCAT19, WFDC3, BPIFB2, EIF3G, ALDH3A1, ENSG00000255585, RNU5B-1, RBM28, NAF1, EML4, ELOVL2, CASP4, TBC1D13, DENND3-AS1, SKAP1, STAR, QTRT1, TSNAX-DISC1,
KNOP1, ENSG00000279930, PACSIN2, ENSG00000259750, LGALSL, FRG1, PLEKHG2, HIGD2A, PKN2, LFNG, ENSG00000229167, UBAP2L, FGF9, EFHC1, ENSG00000168852, DNM1, ZNF773, NRIP3, CDKN2B-AS1, TMEM8B, FOXD3, MRPL41, PALMD, GSTO1, INO80B-WBP1,
USP33, OTUB2, ARF5, STAG2, ENSG00000165121, PCDHGB4, TIE1, AKR1C3, RMDN2, ENSG00000256825, TK1, SRD5A1, ATOX1, FOXJ3, NCMAP, PACRG, ZNF554, PTPRM, TXNL1, FAM184A, MAPRE2, PSMB9, ENSG00000234688, MYO5B, AC026785.3,
C8orf76, IL1RN, CTDSP1, SYCE3, SMG8, MMP17, GINS1, LNCOC1, CWF19L2, SCML2, POLR2J, WDR19, EEF1A1P23, LOC124903387, RASSF7, GNB1, KBTBD7, LINC02028, ENSG00000277108, MASP2, MTRF1L, HINT1, FLYWCH1, PRUNE1, MOK,
HMGXB4, ABHD11, LINC00685, ZNF221, TGFB1, PDK4, AC007250.1, CAPN8, PAFAH2, SRA1, SPSB3, ENSG00000237494, PRM3, TFIP11, MEGF11, MRPS21, RPL7A, ENSG00000253669, GALNT1, MRPL30, AC004908.2, PLEKHA7, ADAR, WNK4, TMCO6,
LZTFL1, NRDE2, PUS3, MEGF9, ABCA10, EZH1, ENSG00000217801, PRXL2C, C8A, CIMAP3, ENSG00000245468, KIF21A, SCGN, MBD3, SPARC, ENSG00000236816, TXNDC11, CXCL8, ENSG00000242292, ALG10B, C2CD2, PIP4P2, ENSG00000252409, ENSG00000213061, PSMB1,
ENSG00000273297, LRRC57, ZNF169, FBXW7, AC005332.4, SCARNA13, VPS33B-DT, WDR11-DT, LYPLA1, AC017100.1, ARHGAP18, VMA12, TTC32, DDX41, NFKBIZ, TM4SF1-AS1, AC025766.1, ACOT13, AC117394.2, AC011601.1, FERMT2, WNT2B, TMEM134, MIR1538, ARF4,
TUBGCP4, RC3H2, DPH5, SUN3, LINC00853, ENSG00000204872, RGS3, DPY30, KCNH6, AC007834.1, ENSG00000272277, TACR1, NRP1, ZNF763, HPCAL1, MACF1, AC004160.1, NR1D2, PHLPP1, AC011468.5, RAD50, ENSG00000176912, CEPT1, CSNK1D, ZNF225,
HSD17B6, GSX1, AC100872.2, ZCWPW1, PRND, FAM237A, ADAM22, LOC105371574, PRKDC, ODAD3, ZBTB5, VEGFD, WWP2, SLC9A7, APPL2, DAP3, ZNF500, SH2D5, CXXC1, ENSG00000249378, APAF1, TMC8, IFIT3, AFG1L, ST18,
TUBD1, PPP1R12B, THEM6, ENSG00000239280, LINC02363, TRIM52, CPNE8, REEP2, MIR3649, AP002761.4, HERPUD1, PDE4C, PPWD1, LCK, GNPNAT1, AC067750.1, PDE4D, VPS25, TMC6, CNDP2, RHOB, ATP1B1, SC5D, NRAS, SBDSP1,
EIF2S2, SURF1, BICRA, PPP1R37, AL138831.2, AL022315.1, TNNT1, ARFGAP2, DHX38, RGS14, TIMM10, PTPRS, LPGAT1, LOC105372988, ENSG00000231170, SAAL1, NR5A2, SIRT6, TOP3B, REP15, KCNIP2, ENSG00000249472, ENSG00000259786, ENSG00000255968, WEE2-AS1,
REG4, SIX5, TAF10, CS, ZNF496, KDELR1, ACAA1, UBXN1, SOS2, TTC14-DT, FBXW2, BCAN-AS2, LINC03064, CIC, ENSG00000225728, TPM3, DMXL1, SNX15, AC007655.1, RPL21P43, RBM6, PIGT, TM7SF3, C18orf32, UROD,
CHKA, LINC01134, AP002815.1, RPL37A-DT, ZSWIM1, TTC12-DT, GADD45A, ACSS2, OSBPL8, AL139383.1, ENSG00000258474, LDB1, ENSG00000196295, ENSG00000237301, RSRP1, RPL37, ENSG00000225046, PDPR2P, PDE8A, ZNF761, TIMM8B, ZNF343, MTSS2, RNF115, ENSG00000176124,
DGCR2, DHX30, BCKDK, RCHY1, MXI1, PSPH, CSGALNACT1-AS1, CYP46A1, AP000347.2, MIR30C1, ACACB, PPP1R3C, AL139230.1, WASF2, DENND2B, PNPLA6, ACACA, ENSG00000226435, GTF3C2-AS2, EYS, DDX49, ABCC4, SUGT1, ZNF280B, TRAPPC2B,
PRELID3BP5, AC002128.2, AUTS2, BNIP3, MAP3K9, TWF2-DT, METTL15, ENSG00000236307, POLR3E, ESCO2, ZNF213-AS1, CADPS, ENSG00000283208, SYNM, ABCC6P2, YTHDF2, OSBPL6, SELENOP, C3orf80, PITX1, ANAPC16, ABCA15P, DNAJC27, DHRS2, ATAT1,
COPE, LMNB1-DT, PRR5-ARHGAP8, ENSG00000220378, SEMA3A, PAFAH1B2, NSUN5, HAPSTR1, ADSL, RAB11A, KRAS, SLC45A4, APOA1, FLRT3, KSR1, PANK1, INMT-MINDY4, AL596325.2, MISO1, ENSG00000267174, ZNF460-AS1, RNF34, ELL, OSGEPL1, MRPL45,
DRC7, C1GALT1, MIR190A, ARHGAP23, GBA1, RHOT2, AC012676.3, SURF2, MTMR11, PKD1P6, PFKFB1, SMAD7, CCN1, BRD2, RHEX, ZNF511, ECH1, ISL2, ENSG00000257878, CDK5RAP1, SSTR5, RASAL2, ENSG00000233044, OR2F1, APOC2,
CYGB, TFPI, ZNF341-AS1, ENSG00000230530, PLEKHA1, CCNT1, ZGPAT, AL133396.2, ENSG00000237126, ISX, ADPRS, TOM1, LIFR, SLC23A2, GRAMD2B, ERF, BMPR1A, TMEM160, GRK1, ERCC6L2-AS1, CCDC68, ENSG00000234690, APOE, ENSG00000281010, ENSG00000253257,
PSPC1, SLC9A3-OT1, AK5, TPRKB, PDK2, CLK4, ATP5MC1, AMD1, HNRNPL, GRK3, TAGLN2, AHCYL2, POLR2I, TRAPPC6B, BTBD1, RPL26L1-AS1, UQCC1, IMPDH2, MYO19, INTS5, PFDN5, ATN1, IPO7, VASN, MTMR14,
RPS20P28, INO80B, MRPS17, GPATCH4, ENSG00000280161, FOXN2, PLA2G4D, CILK1, NCAM1, ENSG00000248740, ENSG00000283245, FRG1HP, RPL27A, TDP1, ZNF833P, DHRS13, ENSG00000280607, MLLT10, SMC4, TEX15, CAP2, PDZD11, ZSCAN32, SUGCT, TOGARAM2,
PHF5A, TBC1D22A, MAN1B1-DT, CTCF, ZNF638, ARMH1, AL034428.1, GYG1, E2F3, RPS4X, TUBB2A, MPIG6B, NRSN2, WSB1, RER1, ZNF589, STAU2-AS1, AC106028.2, ENSG00000227028, TMEM14B, RPL10, ENSG00000255508, SLCO4A1, HS1BP3, DENND2C,
AL022313.2, CHRAC1, TMEM79, SCGB2B2, AC009133.2, TMEM45A, STX10, MKNK1, CLDN12, DSTN, PIK3R1, MADCAM1, ABTB1, TCEA1, MAPK13, ENSG00000273179, FSD1, LPXN, MB, CIRBP, MRPL48, GK5, TTC39C, ALOX12P2, FOXO3,
ENSG00000283635, ADORA2A, EPB41L1, ANXA4, FBXO34, RND2, NFATC4, ABTB2, CUL7, PIF1, TTI2, OPLAH, LUC7L3, GEMIN8, AL050320.1, TECPR2, ENSG00000279488, KHDC4, MFGE8, TRIM32, FRMD8, PPP6R1, CCT7P2, NPPB, HIC2,
LINC02175, DLX1, ALDH1B1, PIGB, TRIM23, TAF1D, VIRMA-DT, HNF4A, TMBIM1, CHMP4C, SLC22A25, ENSG00000272741, DNPH1, TXLNGY, RPL36AL, GEMIN5, CCZ1, AC092120.1, POLR1F, LOC124900322, ENSG00000278951, ENSG00000228903, NEMF, SBNO2, MRPS14,
ZNF571, DRC12, NSDHL, GPR160, MIR3142HG, PRKG2, CABLES2, HIVEP2, LINC02104, AC005972.1, DIMT1, NKD1, PLEKHG4, ZNF37A, HNRNPD, SEC24B-AS1, ENSG00000114374, EFCAB14, PGBD2, ENSG00000248993, AC013546.1, NEO1, KLF10, C1S, ERCC5,
QTRT2, VPS13D, RNASE4, CDK4, TMEM68, AGL, H3C9P, AL513320.1, KDM4C, LPGAT1-AS1, RNF114, TMEM94, ARRDC3-AS1, CGB1, ADCY7, RMC1, FXN, SEMA7A, ADPGK, ENSG00000236751, RPS28, FASTKD1, ENSG00000258728, SPIDR, SSUH2,
LOC642474, P4HA3, CDC14B, NYAP1, GOLGA7B-DT, CPOX, ENSG00000235822, CCNC, FANCD2, GTF2B, LRRC23, RGP1, ENSG00000237945, PYCR1, AC015936.2, DYNLL1, ENSG00000259409, FUT8, MIR4435-2HG, SAMD15, RPL21P25, SSTR2, FRG1CP, ENSG00000278013, ARK2N,
PHACTR4, FAAH, MIR5197, ENSG00000213204, ENSG00000261832, UBQLN1, WDR24, CLUH, FEZF1-AS1, IFT38, EHD1, HSPA2-AS1, DOCK4, POM121C, ENSG00000280362, ENSG00000251516, WDR70, SLC39A7, ARMC1, ZNF746, P2RX6, ENSG00000280073, BLTP3A, SLC25A40, KIF15,
HSH2D, AC020931.1, AC104662.2, IDH3B, BCAP31, BCL6B, ENSG00000282206, CAMTA2, ATAD5, MXD1, ACOT7, HM13-IT1, POLG-DT, C10orf90, MIR4515, ENSG00000259910, RRP1, SOCS1, HHEX, PIERCE2, MBNL1, CCSER2, LINC00652, AHSG, DNAAF3,
BBS5, MIR1224, DKKL1, PCBP2, DNTTIP1, ENSG00000254699, PPP1R15A, NTNG1, KHK, LOC124904634, ARL5B, ENSG00000279126, FKBP3, RAN, NCAPD2P1, LINC00654, RAB5B, SERPINF2, ENSG00000263934, SMARCAD1, JADE1, SLTM, POFUT3, SECISBP2L, CHD1,
AC254629.1, RP9, ENSG00000230201, EIF2D, CHRNA7, RNH1, DIS3, AC132872.1, AC087518.1, LZTR1, ENSG00000272273, STK3, CLGN, ANKRD36B, LINC01431, ENSG00000205682, GEMIN6, PELI1, FAABTP, SLC30A5, GLIPR1L1, SEM1, DNAJB12, AP4M1, PRR14L,
SRFBP1, ARHGAP4, PDCL, ZBTB45, CTNNB1, RNU6-693P, UBE2A, MAFF, MIA3, DTD2, CCZ1B, DUSP1, SLC31A1, RNVU1-19, DPF1, MOB3C, ZNF789, RNF166, ALDOA, ENSG00000250910, CAPN15, RAB35-AS1, PPP3R1, DKC1, SPTSSA,
PLIN5, GPT2, MIR99AHG, AZGP1P2, NSG1, ENSG00000250264, TSSK3, VPS16, EDC3, SLC25A17, SLC22A31, ZKSCAN7, MEPCE, CRBN, MMACHC, ZNF391, NEURL2, AKAP8, EFNA1, PNMA8B, SIRPG-AS1, CLDN6, HCAR2, ENSG00000224301, FBXL17,
ENSG00000279306, ENSG00000280032, FAM86B3P, RTKN, CCDC43, PLIN2, SETD3, JPT2, DNAH2, ENSG00000237601, APOC3, AADACP1, SPPL2A, SNRPF-DT, ZCCHC2, AL354892.1, STYXL1, PKD2, HINFP, AC133106.1, MBD2, AC010976.1, ENSG00000281501, AL662844.4, FBXO15,
GPR135, ENSG00000254233, FAM149B1, SNRPD3, TTC39B, HNF1A-AS1, C12orf57, TMF1, DNLZ, ATP6V1D, SCG5, DMPK, ABCG8, COX6A1, GCN1, GCC2-AS1, BTBD8, TSKU, MKLN1, KLHDC4, PCCB, UBE2Z, CC2D1A, UPP1, TNS2,
TRIM41, HOXB5, PRSS27, RSBN1L, SHISA5, ANAPC5, SLC2A1, POLR3D, NDUFC1, PPP4R3A, RPA1, KDELR2, FIRRM, RPH3A, CNPPD1, FOXD3-AS1, METAP2, ENSG00000272172, JARID2, CBLN3, HERC1, PARP3, GALNT10, ACTN1, CCM2,
KIDINS220, PCDHB6, RNU6-883P, LPIN1, MAOA, CTU2, ENSG00000268790, NFAT5, GPHN, UQCC6, AC004233.2, LINC02251, ZNF274, LRRC8D, CXCL12, ZBBX, MACROH2A2, SPAG1, MAGOHB, PHLDB1, ENSG00000251131, AVIL, ENSG00000229862, PCDHB2, YME1L1,
CARS2, MIR320A, TMEM183A, DDX25, H4C11, ABCG5, AKR1C4, ENSG00000253618, UNC80, DSP-AS1, CSNK2A1, SHROOM1, ADGRA3, MTA2, ATPAF1, MTOR, RNU6-316P, NAMPT, BMS1, LINC00112, TTL, ATPAF2, USP4, ESAM, C4orf46,
TGM5, JMJD4, AL450469.1, SLC71A2, SNAP23, AC114730.1, AC006249.1, DCLRE1B, AL136115.1, TUFM, ENSG00000267740, SAMM50, ALKBH2, ARHGEF26-AS1, RNA5SP40, TPD52L2, ANKRD37, CFAP119, PCDHGB1, SVIL, PNPT1, AP001025.1, AP001625.2, SLC6A12, TVP23C-CDRT4,
ZNF528, NOL12, ZNF226, ESCO1, CENPC, RAD51D, SLC41A3-AS1, AMBP, CXCL16, ADAT2, ADGRG7, ABI2, RPAP3, F2, SH3BP1, ENSG00000269749, GSE1, BPHL, INPP5K, CCNJ, ZNF317, AL031665.2, ABCC3, APOL2, BATF,
ENSG00000257800, RHBDF1, PLAT, AC068580.1, UTP14A, CGB2, VGF, SIRAL2, TMEM39B, PLPP5, AC138932.5, RABEPK, ENSG00000248925, SARDH, WNT3, ZFP37, FZD1, ENSG00000267518, ENSG00000238150, SUN2, SMG1P1, MIR101-2, SH3BP2, CLDN7, AC012511.1
